Set: Monocyte Lung CL:0000576
Species: Mus musculus
Database: Enrichr library Tabula Muris
Set type: marker genes of a cell type
Resource: https://tabula-muris.ds.czbiohub.org/

Genes (66):
Csf1r Osm Myo1f Emilin2 Tyrobp Sla Camk1d Tlr8 Ptpro Plbd1 Epsti1 Adap1 Irf5 Igsf6 Cd68 Apoc2 Clec12a F10 Slc11a1 Ifi211 Fgr Pstpip2 Pld4 Cd177 Cd14
Tifab Nfam1 Cfp Clec7a Itgam Arl5c F13a1 Lilra6 Lrrc25 Pirb Syk Il10ra Tnfrsf21 Cybb Lcp2 Mpeg1 Hck Ccr2 Plac8 Cd300a Pou2f2 Ly86 Alox5ap Rassf4 Csf3r
Csf2ra Ncf2 Lst1 Atp1a3 S100a4 Evi2a Pla2g7 Fcer1g Fmnl1 Fcgr2b Lilrb4a Dok3 Msr1 Ncf4 Gpr141 Apobec1
